CD28 dependent PI3K/Akt signaling
Homo sapiens, Harmonizome dataset Reactome Pathways 2024

Link: https://reactome.org/PathwayBrowser/#/R-HSA-389357
Set type: pathway
Association: protein-pathway associations from curated pathways
Measurement: association by literature curation

Genes (22):
- AKT1 (AKT serine/threonine kinase 1)
- AKT2 (AKT serine/threonine kinase 2)
- AKT3 (AKT serine/threonine kinase 3)
- CD28 (CD28 molecule)
- CD80 (CD80 molecule)
- CD86 (CD86 molecule)
- FYN (FYN proto-oncogene, Src family tyrosine kinase)
- LCK (LCK proto-oncogene, Src family tyrosine kinase)
- MAP3K14 (mitogen-activated protein kinase kinase kinase 14)
- MAP3K8 (mitogen-activated protein kinase kinase kinase 8)
- MAPKAP1 (MAPK associated protein 1)
- MLST8 (MTOR associated protein MLST8)
- MTOR (mechanistic target of rapamycin kinase)
- PDPK1 (3-phosphoinositide dependent protein kinase 1)
- PIK3CA (phosphatidylinositol-4,5-bisphosphate 3-kinase catalytic subunit alpha)
- PIK3R1 (phosphoinositide-3-kinase regulatory subunit 1)
- PIK3R2 (phosphoinositide-3-kinase regulatory subunit 2)
- PIK3R3 (phosphoinositide-3-kinase regulatory subunit 3)
- PRR5 (proline rich 5)
- RICTOR (RPTOR independent companion of MTOR complex 2)
- THEM4 (thioesterase superfamily member 4)
- TRIB3 (tribbles pseudokinase 3)
